Human papillomavirus type 112 E6 protein (gene: E6)
Homo sapiens, Enrichr library Virus-Host PPI P-HIPSTer 2020

Set type: human proteins that interact, or are predicted to interact, with a virus or viral protein
Resource: http://phipster.org/

Genes (9):
- ATM (ATM serine/threonine kinase)
- BRCA1 (BRCA1 DNA repair associated)
- GRB2 (growth factor receptor bound protein 2)
- RB1 (RB transcriptional corepressor 1)
- RBL1 (RB transcriptional corepressor like 1)
- RBL2 (RB transcriptional corepressor like 2)
- SRC (SRC proto-oncogene, non-receptor tyrosine kinase)
- STAT1 (signal transducer and activator of transcription 1)
- STAT3 (signal transducer and activator of transcription 3)
